Organism: Danio rerio
Source: FishEnrichr library GO Biological Process 2018
Set type: genes annotated to a Gene Ontology biological process

Genes (53):
mier3a mier1a nfatc3a june mier1b epc1b mideasa jund foxl2l med8 adcyap1b prdm14 taf2 tshz2 ppardb nfatc3b zfpm2b elk1 foxh1 nr5a1b nupr1b zfpm2a si:dkey-219c3 adcyap1a elk4
prox2 si:dkey-7e14 gatad2ab LOC101885606 prdm13 pprc1 nhlh2 nfe2 foxe3 med4 mideasb med1 med6 foxe1 prdm1a mier3b supt3h hdac3 brms1 ldb1a elk3 pparda tdgf1 dnajb1a dnajb1b
tshz1 epc1a zgc:174574

Gene list: hoxd3a
